regulation of synaptic vesicle endocytosis
Macaca mulatta, Gene Ontology annotations

Any process that modulates the frequency, rate or extent of synaptic vesicle endocytosis.

Identifier: GO:1900242
Parent terms: is a regulation of endocytosis; is a regulation of synaptic vesicle recycling
Regulates: regulates synaptic vesicle endocytosis
Child terms with annotated genes: positive regulation of synaptic vesicle endocytosis (1)
Aspect: biological process
Evidence codes: IBA biological aspect of ancestor; IEA electronic annotation

Genes annotated directly (1):
- LRRK2 (leucine rich repeat kinase 2): involved in, IBA; IEA

Genes annotated directly: involved in, IEA (9):
- ACTG1 (actin gamma 1)
- DGKQ (diacylglycerol kinase theta)
- PARK7 (Parkinsonism associated deglycase)
- PIP5K1C (phosphatidylinositol-4-phosphate 5-kinase type 1 gamma)
- PPP3CB (protein phosphatase 3 catalytic subunit beta)
- PRKN (parkin RBR E3 ubiquitin protein ligase)
- RAC1 (Rac family small GTPase 1)
- ROCK1 (Rho associated coiled-coil containing protein kinase 1)
- SYT11 (synaptotagmin 11)

Further genes annotated to more specific terms (1):
- NLGN1 (neuroligin 1)
